Set: PMC7427859 F5
Species: Homo sapiens
Database: Enrichr library PFOCR Pathways 2023
Study: PMC7427859
Set type: genes read from a pathway figure of a published paper
Resource: https://pfocr.wikipathways.org/

Genes (18):
SKP2, RHEB, GRB10, RNF152, PDK1, DEPTOR, SLK, RICTOR, IRS1, MTOR, FLCN, PTEN, SESN2, EIF4E, GSK3B, RS1, TSC2, SGK1
